Organism: Mus musculus
Source: Rat Genome Database disease ontology annotations
Evidence codes: IAGP association of genotype and phenotype; ISO sequence orthology

Genes annotated directly (8):
- Plin1 (perilipin 1): ISO from CTD
- Lmna (lamin A): ISO from ClinVar PMID:10080180; ISO PMID:10655060; ISO from CTD PMID:12844477
- Lipe (lipase E, hormone sensitive type): ISO from CTD
- Cav1 (caveolin 1, caveolae protein): ISO from CTD PMID:19793595
- Akt2 (Akt serine/threonine kinase 2): ISO from CTD PMID:19793595
- Zmpste24 (zinc metallopeptidase, STE24): IAGP from MouseDO
- Pparg (peroxisome proliferator activated receptor gamma): IAGP from MouseDO; ISO from CTD PMID:19793595; ISO from ClinVar PMID:21479595
- Cidec (cell death-inducing DFFA-like effector c): ISO from CTD

Further genes annotated to more specific terms (4):
- Plaat3 (phospholipase A and acyltransferase 3)
- Adra2a (adrenergic receptor, alpha 2a)
- Notch3 (notch 3)
- Cela2a (chymotrypsin-like elastase family, member 2A)

Disease: familial partial lipodystrophy
A partial lipodystrophy characterized by abnormal subcutaneous adipose tissue distribution beginning in late childhood or early adult life.
Identifier: DOID:0050440
Synonyms: familial partial lipodystrophies; Koberling Dunnigan Syndrome; reverse partial lipodystrophies; reverse partial lipodystrophy
Parent terms: is a partial lipodystrophy
Child terms with annotated genes: familial partial lipodystrophy type 2 (1); familial partial lipodystrophy type 5 (1); familial partial lipodystrophy type 3 (1); familial partial lipodystrophy type 4 (1); familial partial lipodystrophy type 6 (2); familial partial lipodystrophy type 1 (1); Familial Partial Lipodystrophy Type 7 (1); Familial Partial Lipodystrophy Type 8 (1); Familial Partial Lipodystrophy Type 9 (1)
